GO term: actin lateral binding
Species: Saccharomyces cerevisiae S288C
Database: Gene Ontology annotations
Description: Binding to an actin filament along its length.
Identifier: GO:0003786
Parent terms: is a actin filament binding
Aspect: molecular function
Evidence codes: IDA direct assay

Genes annotated directly (2):
- TPM1 (tropomyosin TPM1): enables, IDA PMID:11457840
- TPM2 (tropomyosin TPM2): enables, IDA PMID:11457840
